Organism: Homo sapiens
Source: Harmonizome dataset GO Cellular Component Annotations 2015
Set type: cellular component

Genes (76):
- ABCD1 (ATP binding cassette subfamily D member 1)
- ABCD2 (ATP binding cassette subfamily D member 2)
- ABCD3 (ATP binding cassette subfamily D member 3)
- ABCD4 (ATP binding cassette subfamily D member 4)
- ACAA1 (acetyl-CoA acyltransferase 1)
- ACBD5 (acyl-CoA binding domain containing 5)
- ACOT8 (acyl-CoA thioesterase 8)
- ACOX1 (acyl-CoA oxidase 1)
- ACOX2 (acyl-CoA oxidase 2)
- ACOX3 (acyl-CoA oxidase 3, pristanoyl)
- ACSL1 (acyl-CoA synthetase long chain family member 1)
- ACSL3 (acyl-CoA synthetase long chain family member 3)
- ACSL4 (acyl-CoA synthetase long chain family member 4)
- ACSL6 (acyl-CoA synthetase long chain family member 6)
- AGPS (alkylglycerone phosphate synthase)
- AGXT (alanine--glyoxylate aminotransferase)
- AMACR (alpha-methylacyl-CoA racemase)
- ATAD1 (ATPase family AAA domain containing 1)
- BAAT (bile acid-CoA:amino acid N-acyltransferase)
- CAT (catalase)
- CRAT (carnitine O-acetyltransferase)
- CROT (carnitine O-octanoyltransferase)
- DAO (D-amino acid oxidase)
- DECR2 (2,4-dienoyl-CoA reductase 2)
- DHRS4 (dehydrogenase/reductase 4)
- ECI2 (enoyl-CoA delta isomerase 2)
- FABP1 (fatty acid binding protein 1)
- FAR1 (fatty acyl-CoA reductase 1)
- FAR2 (fatty acyl-CoA reductase 2)
- FIS1 (fission, mitochondrial 1)
- FNDC5 (fibronectin type III domain containing 5)
- GNPAT (glyceronephosphate O-acyltransferase)
- GRHPR (glyoxylate and hydroxypyruvate reductase)
- HACL1 (2-hydroxyacyl-CoA lyase 1)
- HAO1 (hydroxyacid oxidase 1)
- HMGCR (3-hydroxy-3-methylglutaryl-CoA reductase)
- HSD17B4 (hydroxysteroid 17-beta dehydrogenase 4)
- IDE (insulin degrading enzyme)
- IDH1 (isocitrate dehydrogenase (NADP(+)) 1)
- IMPDH2 (inosine monophosphate dehydrogenase 2)
- LONP2 (lon peptidase 2, peroxisomal)
- MAP2K2 (mitogen-activated protein kinase kinase 2)
- MAVS (mitochondrial antiviral signaling protein)
- MGST1 (microsomal glutathione S-transferase 1)
- MLYCD (malonyl-CoA decarboxylase)
- MPV17L (MPV17 mitochondrial inner membrane protein like)
- PAOX (polyamine oxidase)
- PECR (peroxisomal trans-2-enoyl-CoA reductase)
- PEX1 (peroxisomal biogenesis factor 1)
- PEX10 (peroxisomal biogenesis factor 10)
- PEX11A (peroxisomal biogenesis factor 11 alpha)
- PEX11B (peroxisomal biogenesis factor 11 beta)
- PEX11G (peroxisomal biogenesis factor 11 gamma)
- PEX12 (peroxisomal biogenesis factor 12)
- PEX13 (peroxisomal biogenesis factor 13)
- PEX14 (peroxisomal biogenesis factor 14)
- PEX16 (peroxisomal biogenesis factor 16)
- PEX19 (peroxisomal biogenesis factor 19)
- PEX2 (peroxisomal biogenesis factor 2)
- PEX26 (peroxisomal biogenesis factor 26)
- PEX3 (peroxisomal biogenesis factor 3)
- PEX5 (peroxisomal biogenesis factor 5)
- PEX5L (peroxisomal biogenesis factor 5 like)
- PEX6 (peroxisomal biogenesis factor 6)
- PEX7 (peroxisomal biogenesis factor 7)
- PHYH (phytanoyl-CoA 2-hydroxylase)
- PNPLA8 (patatin like domain 8, phospholipase A2)
- PRDX1 (peroxiredoxin 1)
- PXMP2 (peroxisomal membrane protein 2)
- PXMP4 (peroxisomal membrane protein 4)
- RAB8B (RAB8B, member RAS oncogene family)
- SCP2 (sterol carrier protein 2)
- SLC25A17 (solute carrier family 25 member 17)
- SLC27A2 (solute carrier family 27 member 2)
- TMEM35A (transmembrane protein 35A)
- TTC1 (tetratricopeptide repeat domain 1)

Set: microbody part
Any constituent part of a microbody, a cytoplasmic organelle, spherical or oval in shape, that is bounded by a single membrane and contains oxidative enzymes, especially those utilizing hydrogen peroxide (H2O2). (Gene Ontology, GO_0044438)
Link: http://amigo.geneontology.org/amigo/term/GO:0044438
